sulfur amino acid biosynthetic process
Mus musculus, Gene Ontology annotations

The chemical reactions and pathways resulting in the formation of amino acids containing sulfur.

Identifier: GO:0000097
Synonyms: sulfur amino acid anabolism; sulfur amino acid biosynthesis; sulfur amino acid formation; sulfur amino acid synthesis; sulphur amino acid biosynthesis; sulphur amino acid biosynthetic process
Parent terms: is a sulfur amino acid metabolic process; is a sulfur compound biosynthetic process; is a carboxylic acid biosynthetic process
Child terms with annotated genes: L-cysteine biosynthetic process (3); L-methionine biosynthetic process (7)
Aspect: biological process
Evidence codes: IMP mutant phenotype

Genes annotated directly (1):
- Cacna1a (calcium channel, voltage-dependent, P/Q type, alpha 1A subunit): acts upstream of or within, IMP (occurs in cerebral cortex) PMID:1485534; IMP (occurs in cerebellum) PMID:1485534; IMP (occurs in caudate nucleus) PMID:1485534; IMP (occurs in hippocampus) PMID:1485534

Further genes annotated to more specific terms (10):
Bhmt, Bhmt2, Cbs, Cth, Ggt1, Mthfd1, Mthfr, Mtr, Mtrr, Nit2
